TG(24:1(15Z)/20:3n6/18:3(6Z,9Z,12Z))
Homo sapiens, Harmonizome dataset HMDB Metabolites of Enzymes

Link: http://www.hmdb.ca/metabolites/HMDB52207
Set type: metabolite
Association: protein-metabolite associations by manual literature curation
Measurement: association by literature curation

Genes (34):
MOGAT1, CPT1A, PNPLA4, PNPLA3, SLC27A1, CPT2, LIPG, MTTP, APOB, PNLIPRP1, APOC3, PLB1, MGLL, APOA1, CEL, LPL, P4HB, DGAT1, PNLIP, PNLIPRP2, LIPF, APOE, CPT1B, APOA4, MOGAT3,
LIPE, LIPA, LIPC, DGAT2, CES1, APOA5, CD36, CETP, MOGAT2
